creatine metabolic pathway
Rattus norvegicus, Rat Genome Database Pathway Ontology annotations

Those metabolic reactions involved in the synthesis, utilization and/or degradation of creatine. Officially methyl guanidino-acetic acid formed from arginine and glycine and the methyl group of methionine, creatine supplies energy to muscle cells.

Identifier: PW:0000404
Parent terms: is a energy metabolic pathway; is a metabolic pathway of other amino acids
Evidence codes: IDA direct assay

Genes annotated directly (4):
- Ckm (creatine kinase, M-type): IDA PMID:12069495
- Gamt (guanidinoacetate N-methyltransferase): IDA PMID:12069495
- Gatm (glycine amidinotransferase): IDA PMID:8021264
- Slc6a8 (solute carrier family 6 member 8): IDA PMID:12069495
